PRKAA1 (protein kinase AMP-activated catalytic subunit alpha 1)
Homo sapiens, KEA3, PhosphoSitePlus 2021 library

Content: substrates from PhosphoSitePlus

Substrates (103):
TP73, SLC12A1, SQSTM1, FOXO3, ACACA, KLC2, STIM1, PPP1R12C, DDIT3, EXO1, CD274, HAT1, PFKFB3, RRN3, FOXO1, NET1, PRKN, SCN5A, ACACB, GAPDH, MKNK1, TBC1D1, EPM2A, RPTOR, PIAS1,
EEF2K, SYK, SIRT7, TNNI3, BECN1, ZNF692, AMOTL1, SIRT2, TET2, DNM1L, MAPT, EP300, TXNIP, HIPK2, BRAF, USP10, HSF1, RUNX2, CGN, GBF1, GAPVD1, RACK1, EGFR, ACSS2, CFTR,
SLC12A2, PRPS2, ATG9A, HNF4A, CDKN1B, GLI1, PTS, NEDD4L, PRKAB1, GFPT1, VASP, CSNK1E, TP53, PFKFB2, PRPS1, STBD1, KPNA2, GSR, MCU, IRS1, SRSF1, NOS3, DNMT1, PPP2R5C, NFE2L2,
SREBF1, PARP1, ERBB2, POU2F1, ALDH2, FANCA, CCNY, YAP1, RBBP7, KCNA5, LIPE, FH, ULK1, PPP1R3C, HDAC5, KIF4A, JAK1, CTBP1, BTRC, PAQR3, PRKAA1, KLC1, EZH2, NUCLEOLIN, CTTN,
INSIG1, SKP2, SNX17
